Disease: bladder squamous cell carcinoma
Species: Saccharomyces cerevisiae S288C
Database: Alliance of Genome Resources disease annotations
Description: A carcinoma of bladder that is manifested in squamous cells of the bladder.
Identifier: DOID:3742
Parent terms: is a squamous cell carcinoma; is a bladder carcinoma
Evidence codes: IEA electronic annotation

Associated genes (1):
- TEP1 (putative phosphatidylinositol-3,4,5-trisphosphate 3-phosphatase): marker via orthology, IEA based on PTEN (Hsa)
